Gene set: DPH1
Species: Homo sapiens
Database: Enrichr library BioPlex 2017
Set type: proteins that physically interact with the named protein or belong to its complex
Resource: http://bioplex.hms.harvard.edu/

Genes (16):
- ARSG (arylsulfatase G)
- CAMK2D (calcium/calmodulin dependent protein kinase II delta)
- CARD8 (caspase recruitment domain family member 8)
- EFNB2 (ephrin B2)
- FAS (Fas cell surface death receptor)
- IMPDH1 (inosine monophosphate dehydrogenase 1)
- KPTN (kaptin, actin binding protein)
- MYCL (MYCL proto-oncogene, bHLH transcription factor)
- P2RX5 (purinergic receptor P2X 5)
- RAB30 (RAB30, member RAS oncogene family)
- RGS20 (regulator of G protein signaling 20)
- SPINT2 (serine peptidase inhibitor, Kunitz type 2)
- TNFRSF1A (TNF receptor superfamily member 1A)
- TULP3 (TUB like protein 3)
- WIPI2 (WD repeat domain, phosphoinositide interacting 2)
- ZNRD2 (zinc ribbon domain containing 2)
